Organism: Homo sapiens
Source: DGIdb

Targets (5):
- FGF1 (fibroblast growth factor 1): TTD
- FGFR4 (fibroblast growth factor receptor 4): TdgClinicalTrial
- FGFR1 (fibroblast growth factor receptor 1): TdgClinicalTrial
- FGFR2 (fibroblast growth factor receptor 2): TdgClinicalTrial
- FGFR3 (fibroblast growth factor receptor 3): TdgClinicalTrial

Compound: CVBT-141H
